Set: Mullerian derivatives persistent
Species: Homo sapiens
Database: Enrichr library Rare Diseases AutoRIF ARCHS4 Predictions
Set type: genes associated with a disease
Resource: https://amp.pharm.mssm.edu/geneshot/

Genes (200):
LRFN4, NACC1, CORO1B, SPATA2L, GNS, DHCR7, MGAT1, LZTR1, LGALS3BP, RBM42, DAG1, TRIP10, SLC38A10, DHH, ZNF787, GRN, GPX4, GRAMD1A, TPD52L2, INTS1, CD276, NME4, PSMD3, MAP1S, PPIF,
GNB2, CNOT12, NDST1, METRNL, LMNA, GANAB, LRP1, CTSZ, LMF2, REEP6, SF3A2, SLC15A3, LZTS2, BSG, PDLIM7, ABCD1, PLXNA1, POLRMT, TMEM94, DAPK3, CD151, RHBDF1, TAF1C, NAGLU, GRINA,
BCAR1, PSAP, CASKIN2, INHBB, SERPINH1, SLC35B2, SLC25A1, PTOV1, PLEKHM2, ACP2, CDC42BPB, ARHGEF11, ISOC2, NECTIN2, VPS37C, GPS1, PI4K2A, HGS, SPSB1, CD81, ABHD12, UBTD1, LAMB2, NUCB1, PTTG1IP,
AMDHD2, SLC39A1, SLC33A2, TMEM132A, RHOT2, PTPN23, ITGB5, CEBPB, FATE1, NCKAP5L, FSCN1, SPHK1, VAC14, TAOK2, CD68, ATN1, HS6ST1, CRTAP, PNPLA6, UBA1, TRAF7, CTNNA1, HS1BP3, SLC25A10, AP1B1,
NCLN, ZNF205, FAM50A, SDF4, GTF3C1, FBXL19, NELFB, AKT1, CHERP, CDC42EP1, SCYL1, RAB5C, GPAA1, DGCR2, OBSL1, TMEM63B, SLC4A2, TPRA1, CUL7, PPP4C, TRIM28, SPATA20, ADAM15, CITED1, SELENON,
ADRM1, ENG, ERF, FASTK, SCRIB, STRN4, SCAF1, SLC39A13, GLIS2, PLXND1, ABL1, VAT1, SRC, BAG6, LAMP1, GATA5, CDK16, AKT1S1, FAM234A, ELK1, TNS2, FAAP100, ATP6AP1, ARFGAP1, MAN2B1,
AP3D1, CYFIP1, RNH1, PLOD1, DVL3, SGSH, CTSD, PLD3, APLP2, TNS3, INPPL1, NCOR2, CEP170B, LONP1, FAM20C, MAN1B1, KDELR1, HACL2, TMEM184B, DOT1L, HM13, INHA, CTSB, CLPTM1, SLC12A4,
USP5, SEC61A1, POR, GATA4, RAB3IL1, TTYH3, ISYNA1, TMEM259, CHPF, SHB, SERPINA5, CPSF1, ZNF768, ATAD3A, RNF40, EPHB4, TSPAN4, LHFPL2, PLXNB2, MOGS, PTBP1, SH3PXD2B, CLCN7, TBC1D9B, COL18A1
